polynucleotide 5'-phosphatase activity
Saccharomyces cerevisiae S288C, Gene Ontology annotations

Catalysis of the reaction: a 5'-phosphopolynucleotide + H2O = a polynucleotide + phosphate.

Identifier: GO:0004651
Parent terms: is a phosphatase activity
Child terms with annotated genes: mRNA 5'-diphosphatase activity (2); mRNA 5'-triphosphate monophosphatase activity (2)
Aspect: molecular function
Evidence codes: IBA biological aspect of ancestor; IDA direct assay; IEA electronic annotation

Genes annotated directly (2):
- CTL1 (polynucleotide 5'-phosphatase): enables, IDA PMID:10219091; IEA; IBA
- CET1 (polynucleotide 5'-phosphatase): enables, IDA PMID:17707331; IDA PMID:9345280; IEA; IBA

Further genes annotated to more specific terms (2):
- DXO1 (Dxo1p)
- RAI1 (decapping nuclease)
